Compounds and their targets, Probes & Drugs
Organism: Homo sapiens
Each line gives the genes, then the name.

AMPC (biochemical pActivity 6.5) -> PD225894
AMPC (biochemical pActivity 6.5) -> PD226878
AMPC (biochemical pActivity 6.5) -> PD228858
AMPC (biochemical pActivity 6.5) -> PD229167
AMPC (biochemical pActivity 6.5) -> PD230027
AMPC (biochemical pActivity 6.5) -> PD232322
AMPC (biochemical pActivity 6.5); AKR1B1 (biochemical pActivity 4.0); IMPA1 (biochemical pActivity 5.3) -> PD242652
AMPC (biochemical pActivity 6.5); ALDH1A1 (biochemical pActivity 4.4) -> WAY-313364
AMPC (biochemical pActivity 6.5); ALDH3A1 (biochemical pActivity 6.16) -> PD218208
AMPC (biochemical pActivity 6.5); CHRM4 (cellular pActivity 5.42) -> PD218267
AMPC (biochemical pActivity 6.55) -> ERYTHRITOL
AMPC (biochemical pActivity 6.6) -> WAY-300177
AMPC (biochemical pActivity 6.65) -> Isoeugenol acetate
AMPC (biochemical pActivity 6.75); TSHR (biochemical pActivity 5.2) -> WAY-312483
AMPC (biochemical pActivity 6.8); BLACTX-M-14 (inhibitor; covalent) -> PD193549
AMPC (biochemical pActivity 7.2); SLCO1B3 (cellular pActivity 5.74); SLCO1B1 (cellular pActivity 5.65) -> erythromycin ethyl succinate
AMPC (biochemical pActivity 7.25) -> PD228851
AMPC (biochemical pActivity 7.48); BLACTX-M-9A (inhibitor; covalent) -> PD007593
AMPC (biochemical pActivity 8.2); KMT2A (biochemical pActivity 4.55); MEN1 (biochemical pActivity 4.55) -> PD233769
AMPC (covalent) -> PD139920
AMPC (covalent) -> PD139921
AMPC (covalent) -> PD139922
AMPC (covalent) -> PD139923
AMPC (covalent) -> PD139924
AMPC (covalent) -> PD139926
AMPC (covalent) -> PD139927
AMPC (covalent) -> PD139928
AMPC (covalent) -> PD139930
AMPC (covalent) -> PD139931
AMPC (covalent; biochemical pActivity 5.62) -> PD139903
AMPC (covalent; biochemical pActivity 6.15); BLA (inhibitor; covalent) -> PD139901
AMPC (covalent; biochemical pActivity 6.7); BLAZ (inhibitor) -> PD007808
AMPC (inhibitor; covalent) -> PD004335
AMPC (inhibitor; covalent) -> PD005090
AMPC (inhibitor; covalent) -> BRL-42715
AMPC (inhibitor; covalent) -> PD193102
AMPC (inhibitor; covalent) -> PD193837
AMPC (inhibitor; covalent) -> PD194029
AMPC (inhibitor; covalent) -> PD194038
AMPC (inhibitor; covalent) -> PD194293
